# Progressive myoclonic epilepsy type 6

Organism: Homo sapiens
Source: Orphanet rare diseases and associated genes

A rare, genetic, neurological disorder characterized by early-onset, progressive ataxia associated with myoclonic seizures (frequently associated with other seizure types such as generalized tonic-clonic, absence and drop attacks), scoliosis of variable severity, areflexia, elevated creatine kinase serum levels, and relative preservation of cognitive function until late in the disease course.

Associated genes (1):
- GOSR2 (golgi SNAP receptor complex member 2): disease-causing germline mutation(s) (loss of function), PMID:21549339

Identifier: ORPHA:280620
Parent terms: is a Progressive myoclonic epilepsy
